Organism: Homo sapiens
Source: MSigDB 2026.2.Hs, GO molecular function

Members (30):
AKR1C1, AKR1C2, AKR1C3, AKR1C4, AKR1D1, COQ6, COQ7, CYP1B1, CYP26A1, CYP26B1, CYP2B6, CYP2D6, CYP2E1, CYP3A4, CYP4F11, CYP4F2, CYP4V2, CYP4X1, FMO1, FMO2, FMO3, FMO4, FMO5, KMO, MICAL1,
MICAL2, MICAL3, NOS1, NOS2, NOS3

Set: GOMF_OXIDOREDUCTASE_ACTIVITY_ACTING_ON_PAIRED_DONORS_WITH_INCORPORATION_OR_REDUCTION_OF_MOLECULAR_OXYGEN_NAD_P_H_AS_ONE_DONOR_AND_INCORPORATION_OF_ONE_ATOM_OF_OXYGEN
oxidoreductase activity, acting on paired donors, with incorporation or reduction of molecular oxygen, NAD(P)H as one donor, and incorporation of one atom of oxygen
Exact source: GO:0016709
